Hydroxychloroquine
Homo sapiens, Enrichr library MAGMA Drugs and Diseases

Set type: genes mapped to variants associated with a trait
Resource: https://github.com/nybell/drugsets/tree/main/DATA/GENESETS

Genes (10):
- APP (amyloid beta precursor protein)
- CYP2D6 (cytochrome P450 family 2 subfamily D member 6 (gene/pseudogene))
- G6PD (glucose-6-phosphate dehydrogenase)
- IL1A (interleukin 1 alpha)
- PTGS2 (prostaglandin-endoperoxide synthase 2)
- TLR3 (toll like receptor 3)
- TLR7 (toll like receptor 7)
- TLR9 (toll like receptor 9)
- TNF (tumor necrosis factor)
- TYMS (thymidylate synthetase)
